regulation of DNA double-strand break processing
Escherichia coli K-12, Gene Ontology annotations

Any process that modulates the frequency, rate or extent of DNA double-strand break processing.

Identifier: GO:1903775
Parent terms: is a regulation of DNA metabolic process
Regulates: regulates DNA double-strand break processing
Aspect: biological process
Evidence codes: IBA biological aspect of ancestor

Genes annotated directly (1):
- recD (exodeoxyribonuclease V subunit RecD): involved in, IBA
